GO term: hormone metabolic process
Species: Canis lupus familiaris
Database: Gene Ontology annotations
Description: The chemical reactions and pathways involving any hormone, naturally occurring substances secreted by specialized cells that affects the metabolism or behavior of other cells possessing functional receptors for the hormone.
Identifier: GO:0042445
Synonyms: hormone metabolism
Parent terms: is a metabolic process; is a regulation of hormone levels
Child terms with annotated genes: C21-steroid hormone metabolic process (19); androgen metabolic process (11); estrogen metabolic process (14); mineralocorticoid metabolic process (2); brassinosteroid metabolic process (1); peptide hormone processing (24); melatonin metabolic process (2); thyroid hormone metabolic process (15); hormone biosynthetic process (26); hormone catabolic process (6); retinol metabolic process (27); retinoic acid metabolic process (11)
Aspect: biological process
Evidence codes: IDA direct assay; IEA electronic annotation

Genes annotated directly (3):
- GHR (growth hormone receptor): involved in, IEA
- ACE (angiotensin I converting enzyme): involved in, IEA
- CYP3A12 (cytochrome P-450 3A12): involved in, IDA (has input testosterone; has input androst-4-ene-3,17-dione) PMID:10620362

Further genes annotated to more specific terms (107):
CYP21A2, FURIN, RETSAT, SRD5A1, TG, RPE65, ALDH1A1, YIPF5, ECE2, HSD17B10, LOC100856515, PRCP, EDNRB, CTSK, CYP1A1, SDR9C7, DHRS9, RDH14, TSPO, ADH4, REN, HSD3B2, CYP46A1, SULT1E1, CYP2D6,
MED1, AKR1B1, LIPE, HSD17B1, CYP27C1, CYP17A1, CPQ, SCG5, CYP1A2, CYP19A1, PCSK2, ATP6AP2, ACE2, DHCR7, DGAT1, RDH10, CHST10, ENPEP, ECE1, HSD17B2, CYP27B1, CRYM, CHST8, PCSK4, CYP26A1,
CYP27A1, PNPLA2, CYP1B1, CYP24A1, RDH13, SLC30A8, ALDH8A1, SULT1A1, CYP11A1, CPA3, RDH12, PCSK1N, ALDH1A3, AKR1C3, PNPLA4, AANAT, DUOX2, RDH8, RBP1, HSD17B8, CORIN, HSD17B4, IYD, LRAT, DGAT2,
P4HB, HSD17B6, CYP11B1, CPA4, ADAM10, DIO1, IDE, DIO2, LOC119874618, ASMT, CTSV, PCSK1, SLC5A5, SLC26A7, DHRS3, TPO, HSD17B7, DUOX1, SRD5A2, LOC100856533, SULT1B1, PLB1, RDH11, ANPEP, PCSK5,
CYP26C1, CGA, STAR, CYP26B1, AWAT2, SDR16C5, PCSK6
